Organism: Homo sapiens
Source: HGNC gene groups

Members (3):
- MFSD12 (major facilitator superfamily domain containing 12)
- MFSD2A (MFSD2 lysolipid transporter A, lysophospholipid)
- MFSD2B (MFSD2 lysolipid transporter B, sphingolipid)

Gene group: Solute carrier family 59 (SLC59)
References: PMID:18694395.
Identifier: HGNC group 2208
Parent terms: subgroup of Solute carrier families (SLC)
